Organism: Escherichia coli K-12
Source: Gene Ontology annotations
Aspect: molecular function
Evidence codes: IBA biological aspect of ancestor; IDA direct assay; IEA electronic annotation

Genes annotated directly (2):
- dmlA: enables, IDA PMID:25160617; IBA
- leuB: enables, IDA PMID:9003442; IEA; IBA

GO term: 3-isopropylmalate dehydrogenase activity
Catalysis of the reaction: (2R,3S)-3-isopropylmalate + NAD+ = 4-methyl-2-oxopentanoate + CO2 + NADH.
Identifier: GO:0003862
Parent terms: is a oxidoreductase activity, acting on the CH-OH group of donors, NAD or NADP as acceptor
